Organism: Homo sapiens
Source: Harmonizome dataset GO Molecular Function Annotations 2015
Set type: molecular function

Genes (104):
PREP, METAP1D, CPO, PRCP, NPEPPS, ACE2, MME, DPP3, PHEX, ASRGL1, BACE1, AOPEP, CTSV, GGH, AGBL1, CPXM2, LNPEP, ERAP1, CPQ, AGTPBP1, ERAP2, METAP2, DPEP2, USP5, ENPEP,
GGT1, AGBL3, FAP, FOLH1, XPNPEP3, RNPEPL1, METAP1, DPEP1, DPP7, ATXN3L, NUDT16, CNDP2, DNPEP, DPP8, NAALAD2, CPVL, CPE, CPXM1, CPA1, CPA2, TPP2, ANPEP, CPA6, FOLH1B, CORIN,
HPN, GGT7, NPEPL1, PGPEP1, CPA3, AEBP1, SCPEP1, AGBL2, XPNPEP2, SCRN3, LTA4H, AGBL4, TRHDE, UCHL5, SCRN1, CPB1, CTSH, DPEP3, USP13, PREPL, ZMPSTE24, CPD, TPP1, CLTRN, JOSD2,
CTSA, ATXN3, DPP6, JOSD1, XPNPEP1, PEPD, NAALADL1, CPB2, DPP4, ACE, AGBL5, GGT5, CPA4, RNPEP, BLMH, UCHL1, CPZ, DPP10, CPA5, GGT6, LAP3, SCRN2, CPN1, DPP9, CNDP1,
F12, APEH, CPM, F11

Gene set: exopeptidase activity
Catalysis of the hydrolysis of a peptide bond not more than three residues from the N- or C-terminus of a polypeptide chain, in a reaction that requires a free N-terminal amino group, C-terminal carboxyl group or both. (Gene Ontology, GO_0008238)
Link: http://amigo.geneontology.org/amigo/term/GO:0008238
